Organism: Homo sapiens
Source: Harmonizome dataset GO Biological Process Annotations 2015
Set type: biological process

Genes (169):
NXF3, CPSF3, SLC29A3, NUP35, CASC3, HNRNPA1L2, NUP155, SRSF9, SUPT6H, SLC25A19, SMG6, NUP153, MAGOH, NUP160, DDX39B, EIF5A, NUP43, RTRAF, SRSF6, CKAP5, NUP210, MVP, SIDT1, SIDT2, SLC35A5,
DDX39A, QKI, SLBP, NUP42, DDX25, RNPS1, SLC29A2, RBFOX1, NCBP1, ZC3H3, NUP62, IWS1, HHEX, FYTTD1, SRSF11, NXF5, CPSF1, NDC1, ALKBH5, NUP188, MRPL18, UPF1, RAE1, SEC13, SRRM1,
EIF4E, SLC25A6, POLDIP3, POLR2D, HNRNPA1, XPO7, MAGOHB, UPF3A, TST, SLC35B2, ALYREF, NCBP2, LRPPRC, EIF5AL1, NXF1, SLC35D1, TSC1, SLC29A1, MX2, KIF5C, SLC35D2, CDC40, SARNP, RBM8A, BUD13,
SRSF5, SNUPN, CPSF2, SENP2, TNKS, SRSF7, SLC25A33, UPF2, POM121, SMG5, SRSF4, RFTN1, SLC29A4, SRSF10, XPO1, UPF3B, SLC35B4, RPSA, SLC35A2, SLC25A42, THOC5, GLE1, DDX19A, NUP107, DDX19B,
ATXN2, XPO5, PHAX, CALHM1, THOC1, IGF2BP3, SLC25A26, AGFG1, EIF4A3, IGF2BP2, ABCC11, SLC25A23, NUP205, NUP98, NUP54, ENY2, AAAS, CHTOP, THOC7, MYO1C, SLC35B1, THOC2, PABPN1, DHX38, IGF2BP1,
NXT2, SLC25A24, NUP85, SLC28A2, XPOT, RFTN2, KHSRP, NUP214, NUP88, SRSF1, SRSF2, GJA1, PNPT1, SLC35A1, U2AF2, SLC28A3, THOC6, NXT1, TPR, SLC35A3, EIF5A2, SLC25A17, NUP58, NUP50, P2RX7,
SLC28A1, AHCTF1, SMG1, NOL6, ZC3H11A, SLC25A36, MCM3AP, RANBP2, G3BP2, THOC3, SEH1L, NUP93, SRSF3, HNRNPA2B1, FMR1, RANBP17, SMG7, NUP37, NUP133

Gene set: nucleobase-containing compound transport
The directed movement of nucleobases, nucleosides, nucleotides and nucleic acids, into, out of or within a cell, or between cells, by means of some agent such as a transporter or pore. (Gene Ontology, GO_0015931)
Link: http://amigo.geneontology.org/amigo/term/GO:0015931
